cardiolipin binding
Aspergillus nidulans FGSC A4, Gene Ontology annotations

Binding to cardiolipin.

Identifier: GO:1901612
Parent terms: is a phosphatidylglycerol binding
Aspect: molecular function
Evidence codes: IEA electronic annotation

Genes annotated directly (1):
- ANIA_01093 (dynamin-related GTPase MGM1): enables, IEA
